Structure: MCL
Species: Caenorhabditis elegans
Database: WormBase anatomy annotations
Description: Pharyngeal neurons that synapse onto marginal cells
Identifier: WBbt:0004463
Parent terms: is a MC neuron

Genes expressed here (18):
- ceh-19 (Homeobox protein ceh-19): WBPaper00041911; WBPaper00060123 | enriched, WBPaper00061340; WBPaper00061651; WBPaper00065841
- ceh-34 (Homeobox protein ceh-34): WBPaper00037049; WBPaper00060123 | enriched, WBPaper00061340; WBPaper00061651; WBPaper00065841
- ceh-48 (One cut domain family member): WBPaper00060123 | enriched, WBPaper00061340
- exc-7 (RRM domain-containing protein): WBPaper00058767 | enriched, WBPaper00061340; WBPaper00061651
- flp-2 (SPREPIRF-amide): WBPaper00024197; WBPaper00041911 | enriched, WBPaper00065841
- flp-21 (GLGPRPLRF-amide): WBPaper00006174; WBPaper00024197 | enriched, WBPaper00061651
- glr-8 (Ionotropic glutamate receptor L-glutamate and glycine-binding domain-containing protein): WBPaper00004567 | enriched, WBPaper00061340; WBPaper00065841
- ins-10 (INSulin related): WBPaper00045249 | enriched, WBPaper00061651; WBPaper00065841
- inx-3 (Innexin-3): WBPaper00034741
- inx-7 (Innexin;Innexin-7): WBPaper00034741
- lgc-38 (Gamma-aminobutyric acid receptor subunit beta): WBPaper00050266 | enriched, WBPaper00065841
- mpz-1 (PDZ domain-containing protein): WBPaper00028370
- nhr-239 (Nuclear receptor domain-containing protein): enriched, WBPaper00061340 | uncertain, WBPaper00041200
- rig-5 (Ig-like domain-containing protein): WBPaper00033047 | enriched, WBPaper00061651; WBPaper00065841
- rig-6 (Contactin rig-6): WBPaper00033047 | enriched, WBPaper00061651; WBPaper00065841
- tmc-1 (Transmembrane channel-like protein 1): WBPaper00046467 | enriched, WBPaper00061340
- tyra-2 (Tyramine receptor tyra-2): WBPaper00026606
- unc-17 (Vesicular acetylcholine transporter unc-17): WBPaper00045312; WBPaper00049020

Genes expressed here: WBPaper00060123 (13):
ceh-100, ceh-18, ceh-21, ceh-30, ceh-38, ceh-39, ceh-41, ceh-44, ceh-58, ceh-74, ceh-82, ceh-88, ceh-89

Genes expressed here: enriched, WBPaper00061340 (243):
abt-2, acr-10, AH9.6, alr-1, aqp-5, ave-1, B0393.5, bam-2, bcc-1, C05D10.4, C05G5.1, C09D4.2, C10G8.2, C14A11.9, C30A5.4, C32E8.4, C34D1.4, C48D1.1, C52E2.2, C53A5.11, cdh-3, ceh-2, ceh-45, cest-19, cest-32,
chil-23, cka-2, clec-187, clec-193, clec-225, clec-84, col-132, cpb-2, cpn-1, crb-3, cutl-13, cyld-1, cyn-17, degt-1, del-7, del-8, dmsr-2, dnj-16, dnj-25, eat-5, eat-6, egl-18, egl-46, egl-9, egrh-2,
elmd-1, F07C3.9, F13H8.11, F14D7.2, F21D9.1, F25H9.2, F26F12.3, F28F9.3, F30F8.5, F31D4.8, F31E3.12, F35G2.3, F36H5.17, F38A1.13, F44E5.4, F44E5.5, F45E1.1, F49H12.3, F52G3.5, F53H4.4, F55C5.10, F56D5.5, F57B1.6, F58D5.3, fbf-2,
fbxa-206, fbxb-29, fbxb-3, fbxb-46, fbxb-77, fbxb-88, flp-15, flp-32, gadr-2, gipc-1, gipc-2, gldi-7, glit-1, glr-7, gmeb-2, gogo-1, gpx-3, gst-11, gur-3, H03E18.2, his-29, his-37, his-41, his-55, his-62,
hlh-11, hlh-14, hmbx-1, hrg-14, hsp-16.2, hsp-16.41, hsp-16.48, htrl-1, hum-6, idpc-7, igcm-4, inx-20, inx-6, irld-8, K07H8.12, kqt-2, lat-1, lem-2, lgc-1, lgc-27, lgc-29, lgc-40, lgc-47, lgc-6, lgc-7,
lon-2, M01H9.2, M05B5.7, M153.5, M195.2, mec-12, mina-1, mlc-6, mnm-2, mob-3, mrpl-45, nep-12, nhr-15, nhr-183, nlp-43, nmgp-1, npr-20, nspb-11, nssp-40, pgp-14, pqn-36, pqn-73, pqn-8, ptl-1, ptrg-1,
R02F2.4, R05D7.3, R05H5.7, R09E10.5, R10H10.4, R11.4, R12B2.2, R12H7.4, rbg-1, rep-1, ric-19, rig-3, rnh-1.2, sdz-38, sgnh-1, snt-4, spe-15, spe-51, spp-25, spp-7, srh-125, srh-211, srr-4, srt-69, ssp-28,
sto-4, sto-6, str-173, syd-1, syd-9, syx-2, T02E9.5, T07D4.2, T11F9.22, T22B2.1, T23F2.4, T25B9.3, T25D10.4, T25F10.4, T28A8.3, T28C6.10, tph-1, trh-1, ttr-40, ttr-54, ttyh-1, twk-11, twk-23, ubc-22, unc-31,
unc-53, unc-83, unc-86, vet-1, vet-2, W01C8.5, W01C9.1, W05B2.2, W05H5.1, W06F12.2, W06F12.3, W06H8.2, W09D10.4, W10C8.6, wht-6, Y32H12A.1, Y37A1A.4, Y37E11B.10, Y39G10AL.1, Y39G10AR.15, Y48G1C.6, Y49E10.30, Y51A2A.16, Y51H7C.10, Y53F4B.62,
Y57G11C.22, Y62E10A.20, Y64G10A.7, Y70C5C.1, Y71G12B.31, Y71G12B.35, Y73B6BL.270, Y73F8A.5, Y82E9BL.5, ZC416.2, ZC443.2, zig-5, zig-8, ZK1290.14, ZK287.1, ZK616.1, ZK813.6, znf-474

Genes expressed here: enriched, WBPaper00061340; WBPaper00061651; WBPaper00065841 (14):
eya-1, F28F5.4, F29B9.5, F55D12.5, F56C9.8, iglr-3, kin-36, lag-1, lgc-33, maph-1.3, pugs-6, ser-7, Y72A10A.1, ZK757.1

Genes expressed here: enriched, WBPaper00061340; WBPaper00065841 (28):
- acc-1 (Acetylcholine-gated chloride channel subunit acc-1;Ligand-gated ion channel 50)
- C05C9.1 (BPI2 domain-containing protein)
- C30G12.1 (uncharacterized protein)
- C50B8.4 (t-SNARE coiled-coil homology domain-containing protein)
- C50B8.6 (uncharacterized protein)
- F19C6.4 (Peptidase_M13 domain-containing protein;Peptidase_M13_N domain-containing protein)
- F26E4.7 (FAS1 domain-containing protein)
- F26F2.8 (Protein quiver)
- F41C3.8 (MARVEL domain-containing protein)
- F46C5.2 (uncharacterized protein)
- fbxa-137 (DUF38 domain-containing protein)
- glb-19 (Globin domain-containing protein)
- glb-3 (Globin domain-containing protein)
- hil-7 (Histone H1)
- K02E10.6 (CX domain-containing protein)
- let-522 (uncharacterized protein)
- mgl-1 (G-protein coupled receptors family 3 profile domain-containing protein;putative metabotropic glutamate receptor mgl-1)
- nhr-125 (Nuclear hormone receptor family member nhr-125)
- nhr-136 (Nuclear hormone receptor family member nhr-136;Nuclear receptor domain-containing protein)
- nhr-35 (Nuclear hormone receptor family member nhr-35)
- R13H4.7 (G_PROTEIN_RECEP_F1_2 domain-containing protein)
- tsp-13 (Tetraspanin)
- ubc-17 (putative ubiquitin-conjugating enzyme protein 17)
- Y37D8A.16 (MARVEL domain-containing protein)
- Y53F4B.12 (Amino acid permease/ SLC12A domain-containing protein)
- Y66D12A.24 (MARVEL domain-containing protein)
- ZK1010.8 (MARVEL domain-containing protein)
- ZK836.3 (uncharacterized protein)

Genes expressed here: enriched, WBPaper00061340; WBPaper00061651 (8):
- F13H10.6 (Cysteine-rich transmembrane CYSTM domain-containing protein)
- F38B7.3 (PH domain-containing protein)
- F54G2.1 (BAI1-associated protein 3)
- lim-9 (LIM domain protein;LIM zinc-binding domain-containing protein;Protein espinas)
- lntl-1 (LIN-24 (Twenty-four) Like)
- ric-4 (Synaptosomal-associated protein)
- twk-43 (Potassium channel domain-containing protein)
- unc-18 (Acetylcholine regulator unc-18)

Genes expressed here: enriched, WBPaper00061651 (77):
- anc-1 (Calponin-homology (CH) domain-containing protein;KASH domain-containing protein;Nuclear anchorage protein 1)
- C05G5.7 (uncharacterized protein)
- C30E1.9 (ncRNA)
- C53C7.5 (pseudo)
- cla-1 (Protein clarinet)
- cpx-1 (Putative complexin-1)
- crt-1 (Calreticulin)
- cyn-7 (Peptidyl-prolyl cis-trans isomerase 7)
- F40H3.1 (BTB domain-containing protein)
- F52E4.5 (Fucose-specific lectin)
- gpc-2 (G protein gamma domain-containing protein)
- gpcp-2 (Putative glycerophosphocholine phosphodiesterase GPCPD1 homolog 2)
- gst-5 (glutathione transferase;putative glutathione S-transferase 5)
- his-72 (Histone H3.3 type 2)
- hmg-11 (HMG)
- hsp-110 (Heat shock protein 110)
- hsp-16.11 (Heat shock protein Hsp-16.1/Hsp-16.11)
- hsp-4 (Endoplasmic reticulum chaperone BiP homolog;Heat shock 70 kDa protein D)
- hsp-90 (Heat shock protein 90)
- K11H12.8 (Growth hormone-inducible transmembrane protein;Ilv operon leader peptide;uncharacterized protein)
- let-858 (Pre-mRNA-splicing factor CWC22 homolog)
- lin-42 (PAS domain-containing protein;Period protein homolog lin-42)
- mig-10 (Abnormal cell migration protein 10)
- MTCE.7
- myrf-1 (Myelin regulatory factor homolog 1, N-terminal)
- nanp-1 (Phosphoglycolate phosphatase)
- ND6 (NADH dehydrogenase subunit 6)
- nkcc-1 (Solute carrier family 12 member 1;Solute carrier family 12 member 9)
- nosr-1 (BZIP domain-containing protein)
- nssp-70 (Protein sleepless)
- R01H2.7 (Calsyntenin-1-like)
- R107.5 (uncharacterized protein)
- rack-1 (Small ribosomal subunit protein RACK1)
- ran-1 (GTP-binding nuclear protein ran-1)
- rpl-10a (Large ribosomal subunit protein uL1)
- rpl-10L (Large ribosomal subunit protein uL16)
- rpl-11.2 (Large ribosomal subunit protein uL5B)
- rpl-13 (Large ribosomal subunit protein eL13)
- rpl-18 (Large ribosomal subunit protein eL18)
- rpl-24 (Large ribosomal subunit protein eL24)
- rpl-3 (Large ribosomal subunit protein uL3)
- rpl-35 (Large ribosomal subunit protein uL29)
- rpl-37.2 (Large ribosomal subunit protein eL37)
- rpl-37A (Large ribosomal subunit protein eL43)
- rpl-38 (Large ribosomal subunit protein eL38)
- rpl-39 (Large ribosomal subunit protein eL39)
- rpl-4 (Large ribosomal subunit protein uL4)
- rpl-5 (Large ribosomal subunit protein uL18)
- rpl-7 (Large ribosomal subunit protein uL30)
- rpl-8 (Large ribosomal subunit protein uL2)
- rplp-0 (Large ribosomal subunit protein uL10)
- rps-13 (Small ribosomal subunit protein uS15)
- rps-15 (Small ribosomal subunit protein uS19)
- rps-26 (Small ribosomal subunit protein eS26)
- rps-27A (Ubiquitin-like protein 1)
- rps-3 (Small ribosomal subunit protein uS3)
- rps-4 (Small ribosomal subunit protein eS4)
- rps-5 (Small ribosomal subunit protein uS7)
- rps-7 (Small ribosomal subunit protein eS7)
- rps-9 (Small ribosomal subunit protein uS4)
- rpsa-1 (Small ribosomal subunit protein uS2)
- rrn-3.1 (26S ribosomal RNA)
- rrn-3.56 (rRNA)
- skr-1 (Skp1-related protein)
- snb-1 (Synaptobrevin-1)
- snt-1 (C2 domain-containing protein;Synaptotagmin-1)
- T15B12.1 (Calponin-homology (CH) domain-containing protein)
- tba-2 (Tubulin alpha-2 chain)
- tos-1 (Target Of Splicing)
- ubq-2 (Ubiquitin)
- unc-129 (BMP-like protein unc-129)
- unc-41 (Putative stoned B-like protein)
- unc-9 (Innexin;Innexin unc-9)
- vab-1 (Ephrin receptor 1)
- vdac-1 (putative voltage-dependent anion-selective channel)
- W05H12.1 (Activin_recp domain-containing protein)
- Y43F8B.1 (MIF4G domain-containing protein;Prion-like-(Q/N-rich)-domain-bearing protein;Titin;ZM domain-containing protein)

Genes expressed here: enriched, WBPaper00061651; WBPaper00065841 (41):
ncs-6, C46C2.3, best-9, efn-2, nhr-236, kcnl-4, R07B1.11, cca-1, nssp-90, tbx-2, F13H10.1, sfrp-1, C08G9.1, C50C3.5, Y38H6C.20, psd-1, pbo-1, twk-30, sto-1, Y9D1A.2, sul-2, snt-3, C54E4.4, nte-1, dig-1,
F13D2.1, C17G10.7, nssp-13, skr-2, txt-13, B0361.4, nssp-41, F48A9.2, H04M03.12, pho-8, F14B6.2, F13C5.5, dhrr-1, ZK1320.13, cal-4, rab-3

Genes expressed here: enriched, WBPaper00065841 (109):
aakg-4, abt-4, acr-3, acy-2, ador-1, athp-3, bath-37, C05C12.6, C08G5.6, C14A11.5, C16D9.6, C25A11.10, C30H6.5, C32F10.4, C55A6.6, calm-1, cip-2A, clec-265, clh-2, cnp-2, col-76, D1053.3, D2063.1, dgn-1, dma-1,
dmsr-6, eak-6, egl-36, egl-43, egl-47, F10G8.2, F16B3.3, F19C7.8, F27D9.7, F28B12.6, F28C6.5, F45E12.6, F46C5.4, F46C5.7, F52A8.3, F54D1.6, F55C12.4, F57B7.2, F58E6.11, fbxc-41, fbxc-57, fbxc-6, gei-13, glb-16, glc-2,
gst-36, haf-1, hot-1, hpo-28, K07D4.5, lev-10, lgc-30, lgc-9, lgx-1, lim-7, lin-1, lron-15, M03C11.1, mec-2, mod-1, nab-1, ncam-1, nhr-194, npr-17, npr-18, npr-6, nsph-1.1, nssp-58, pha-4, pqn-74,
pqn-89, R10E9.3, ser-5, set-11, set-30, shl-1, smg-4, sqr-1, srab-14, srd-49, srd-51, srg-40, srx-124, sulp-4, T03G11.9, T05H10.8, T14B4.8, T22F3.10, T24F1.4, tag-120, tag-196, tkr-1, trf-2, twk-46, W02B8.1,
W04C9.5, Y116A8C.29, Y38A10A.11, Y47G6A.13, Y48G1BM.2, Y53F4B.51, Y9D1A.1, ZK353.10, ZK616.65
